Disease: X-linked chronic idiopathic intestinal pseudo-obstruction
Species: Danio rerio
Database: Alliance of Genome Resources disease annotations
Description: An intestinal pseudo-obstruction that has material basis in mutations in the FLNA gene on chromosome Xq28.
Identifier: DOID:0080681
Synonyms: CIIP; CIIPX; CIIP, X-LINKED; Congenital Idiopathic Intestinal Pseudoobstruction; Intestinal pseudoobstruction chronic idiopathic; Intestinal Pseudoobstruction, Neuronal, Chronic Idiopathic, with Central Nervous System Involvement
Parent terms: is a X-linked recessive disease; is a intestinal pseudo-obstruction
Evidence codes: IEA electronic annotation

Associated genes (1):
- flna (filamin A, alpha (actin binding protein 280)): implicated via orthology, IEA based on FLNA (Hsa)
